microRNA set: Notch1
Species: Mus musculus
Database: miEAA, miRTarBase mature

microRNAs (8):
mmu-miR-34c-5p, mmu-miR-146b-5p, mmu-miR-146a-5p, mmu-miR-139-5p, mmu-miR-380-3p, mmu-miR-34a-3p, mmu-miR-146a-3p, mmu-miR-34a-5p
